intracellular protein transmembrane transport (GO:0065002)
Saccharomyces cerevisiae, YeastEnrichr library GO Biological Process 2018

Set type: genes annotated to a Gene Ontology biological process

Genes (22):
SSH1, SEC61, SIL1, SSA2, KAR2, SRP54, SBH2, SRP21, SEC72, SRP68, SEC66, SRP72, SSS1, SEC63, SEC62, SSA3, SRP14, SSA1, SEC65, SBH1, SSA4, LHS1
